# amyloid fibril formation

Organism: Escherichia coli K-12
Source: Gene Ontology annotations
Aspect: biological process
Evidence codes: IDA direct assay

The generation of amyloid fibrils, insoluble fibrous protein aggregates exhibiting beta sheet structure, from proteins.

Genes annotated directly (2):
- csgB (curlin, minor subunit): acts upstream of or within, IDA PMID:19574225 | involved in, IDA PMID:22493266
- curlin: involved in, IDA PMID:11823641; IDA PMID:17164238; IDA PMID:22493266

Identifier: GO:1990000
Parent terms: is a protein metabolic process; is a supramolecular fiber organization
